Gene set: Leukemia, Lymphoid
Species: Homo sapiens
Database: Harmonizome dataset HuGE Navigator Gene-Phenotype Associations
Set type: phenotype
Association: gene-phenotype associations by automated GWAS curation
Measurement: genetic association by text-mining

Genes (9):
- ZFP91 (ZFP91 zinc finger protein, atypical E3 ubiquitin ligase)
- SH3GLB1 (SH3 domain containing GRB2 like, endophilin B1)
- HLA-DQB1 (major histocompatibility complex, class II, DQ beta 1)
- LPXN (leupaxin)
- JAK2 (Janus kinase 2)
- CSF3R (colony stimulating factor 3 receptor)
- HLA-DRB1 (major histocompatibility complex, class II, DR beta 1)
- TAP1 (transporter 1, ATP binding cassette subfamily B member)
- TAP2 (transporter 2, ATP binding cassette subfamily B member)
